# miniature inhibitory post-synaptic current amplitude increased

Organism: Caenorhabditis elegans
Source: WormBase phenotype annotations

Animals exhibit increased amplitude of miniature inhibitory post-synaptic currents (mIPSC), compared to controls.

Genes whose perturbation gives this phenotype (1):
- nrx-1 (Neurexin-3-beta): (allele) WBPaper00048837

Identifier: WBPhenotype:0002583
Synonyms: mIPSC amplitude increased
Parent terms: is a miniature inhibitory post-synaptic current phenotype
